# DNA polymerase processivity factor activity

Organism: Rattus norvegicus
Source: Gene Ontology annotations
Aspect: molecular function
Evidence codes: IBA biological aspect of ancestor; IEA electronic annotation; ISO sequence orthology; NAS non-traceable author statement

An enzyme regulator activity that increases the processivity of polymerization by DNA polymerase, by allowing the polymerase to move rapidly along DNA while remaining topologically bound to it.

Genes annotated directly (2):
- Pcna (proliferating cell nuclear antigen): enables, IEA; IBA
- Polg2 (DNA polymerase gamma 2, accessory subunit): enables, IBA; IEA; ISO

Complexes and other annotated entities (1):
- PCNA homotrimer: enables, NAS PMID:24939902

Identifier: GO:0030337
Synonyms: processivity clamp
Parent terms: is a enzyme activator activity
